GO term: regulation of cell cycle G2/M phase transition
Species: Drosophila melanogaster
Database: Gene Ontology annotations
Description: Any signaling pathway that modulates the activity of a cell cycle cyclin-dependent protein kinase to modulate the switch from G2 phase to M phase of the cell cycle.
Identifier: GO:1902749
Parent terms: is a regulation of cell cycle phase transition
Regulates: regulates cell cycle G2/M phase transition
Child terms with annotated genes: regulation of G2/M transition of mitotic cell cycle (36); regulation of G2/MI transition of meiotic cell cycle (3); negative regulation of cell cycle G2/M phase transition (26); positive regulation of cell cycle G2/M phase transition (4)
Aspect: biological process
Evidence codes: IBA biological aspect of ancestor

Genes annotated directly (1):
- Cdc2rk (Cdc2-related kinase): involved in, IBA

Further genes annotated to more specific terms (36):
Abi, Aven, Cdc7, Cdk1, CG11839, CG15602, CG43295, CG5181, chif, Claspin, Dsor1, grp, Hus1-like, l(2)dtl, mei-41, Mfap1, mir-252, mre11, mus101, mus304, Myb, Myt1, nbs, p115, PEK,
Prp38, puc, Rad17, Sap30, stg, Tctp, tefu, twe, Wee1, Xpd, Z600
